congenital sucrase-isomaltase deficiency pathway
Rattus norvegicus, Rat Genome Database Pathway Ontology annotations

A congenital disorder of sucrose metabolism resulting from mutations in the enzyme involved in the hydrolysis of dietary sugars.

Identifier: PW:0001648
Synonyms: Sucrase-isomaltase deficiency pathway
Parent terms: is a inborn error of carbohydrate metabolism pathway
Evidence codes: ISO sequence orthology

Genes annotated directly: ISO from SMPDB (15):
- Mgam2 (maltase-glucoamylase 2)
- Ugdh (UDP-glucose 6-dehydrogenase)
- Gck (glucokinase)
- Gpi (glucose-6-phosphate isomerase)
- Gbe1 (1,4-alpha-glucan branching enzyme 1)
- Ugp2 (UDP-glucose pyrophosphorylase 2)
- Agl (amylo-alpha-1,6-glucosidase and 4-alpha-glucanotransferase)
- Mgam (maltase-glucoamylase)
- Hk2 (hexokinase 2)
- Pgm1 (phosphoglucomutase 1)
- Gys2 (glycogen synthase 2)
- Si (sucrase-isomaltase)
- Pygl (glycogen phosphorylase L)
- Pgm2l1 (phosphoglucomutase 2-like 1)
- Gusb (glucuronidase, beta)
